# mitotic sister chromatid cohesion (GO:0007064)

Organism: Danio rerio
Source: FishEnrichr library GO Biological Process GeneRIF Predicted zscore
Set type: genes predicted for the term from their co-expression with genes already linked to it

Genes (96):
- ctnnb2 (catenin, beta 2)
- ezh2 (enhancer of zeste 2 polycomb repressive complex 2 subunit)
- smyd5 (SMYD family member 5)
- ror2 (receptor tyrosine kinase-like orphan receptor 2)
- smarca4a (SWI/SNF related BAF chromatin remodeling complex subunit ATPase 4a)
- ttk (ttk protein kinase)
- ybx1 (Y box binding protein 1)
- mapk14a (mitogen-activated protein kinase 14a)
- cad (carbamoyl-phosphate synthetase 2, aspartate transcarbamylase, and dihydroorotase)
- cnot8 (CCR4-NOT transcription complex, subunit 8)
- anln (anillin, actin binding protein)
- tnpo2a (transportin 2a)
- slc16a1b (solute carrier family 16 member 1b)
- pip5k1aa (phosphatidylinositol-4-phosphate 5-kinase, type I, alpha, a)
- pou5f3 (POU domain, class 5, transcription factor 3)
- gdf3 (growth differentiation factor 3)
- rac1a (Rac family small GTPase 1a)
- nucleolin (nucleolin multifunctional protein)
- asz1 (ankyrin repeat, SAM and basic leucine zipper domain containing 1)
- uhrf1 (ubiquitin-like with PHD and ring finger domains 1)
- gna13b (G protein subunit alpha 13b)
- prpf8 (pre-mRNA processing factor 8)
- tp53 (tumor protein p53)
- sass6 (SAS-6 centriolar assembly protein)
- irag2 (inositol 1,4,5-triphosphate receptor associated 2)
- elavl2 (ELAV like RNA binding protein 2)
- snai1a (snail family zinc finger 1a)
- mych (myelocytomatosis oncogene homolog)
- piwil2 (piwi-like RNA-mediated gene silencing 2)
- prim1 (DNA primase subunit 1)
- aurka (aurora kinase A)
- ncaph (non-SMC condensin I complex, subunit H)
- ncapd2 (non-SMC condensin I complex, subunit D2)
- akap12b (A-kinase anchoring protein 12b)
- ddx46 (DEAD-box helicase 46)
- pitpnaa (phosphatidylinositol transfer protein, alpha a)
- slc43a1a (solute carrier family 43 member 1a)
- lbx2 (ladybird homeobox 2)
- nolc1 (nucleolar and coiled-body phosphoprotein 1)
- foxh1 (forkhead box H1)
- ippk (inositol-pentakisphosphate 2-kinase)
- hells (helicase, lymphoid specific)
- prmt6 (protein arginine methyltransferase 6)
- tdgf1 (teratocarcinoma-derived growth factor 1)
- tbx16 (T-box transcription factor 16)
- pak4 (p21 protein (Cdc42/Rac)-activated kinase 4)
- ctnna1 (catenin alpha 1)
- sae1 (SUMO1 activating enzyme subunit 1)
- dvl2 (dishevelled segment polarity protein 2)
- itpr3 (inositol 1,4,5-trisphosphate receptor, type 3)
- polm (polymerase (DNA directed), mu)
- med24 (mediator complex subunit 24)
- metap2b (methionyl aminopeptidase 2b)
- ssrp1a (structure specific recognition protein 1a)
- pcna (proliferating cell nuclear antigen)
- cdt1 (chromatin licensing and DNA replication factor 1)
- rarab (retinoic acid receptor, alpha b)
- caprin2 (caprin family member 2)
- gspt1l (G1 to S phase transition 1, like)
- tor1 (torsin family 1)
- wdr36 (WD repeat domain 36)
- smad5 (SMAD family member 5)
- jmjd6 (jumonji domain containing 6, arginine demethylase and lysine hydroxylase)
- myb (MYB proto-oncogene, transcription factor)
- znf574 (zinc finger protein 574)
- plrg1 (pleiotropic regulator 1)
- desi2 (desumoylating isopeptidase 2)
- nanog (nanog homeobox)
- heatr1 (HEAT repeat containing 1)
- rab8a (RAB8A, member RAS oncogene family)
- ruvbl1 (RuvB-like AAA ATPase 1)
- wee1 (WEE1 G2 checkpoint kinase)
- cdk2 (cyclin dependent kinase 2)
- nusap1 (nucleolar and spindle associated protein 1)
- cdc25b (cell division cycle 25B)
- sox11b (SRY-box transcription factor 11b)
- elavl1a (ELAV like RNA binding protein 1a)
- ddx39ab (DExD-box helicase 39Ab)
- pkd2 (polycystic kidney disease 2)
- fbl (fibrillarin rRNA 2'-O-methyltransferase)
- ctsba (cathepsin Ba)
- slc16a3b (solute carrier family 16 member 3b)
- aspm (assembly factor for spindle microtubules)
- ddx27 (DEAD-box helicase 27)
- hcfc1a (host cell factor C1a)
- rad21a (RAD21 cohesin complex component a)
- ctcf (CCCTC-binding factor (zinc finger protein))
- ruvbl2 (RuvB-like AAA ATPase 2)
- cnp (2',3'-cyclic nucleotide 3' phosphodiesterase)
- ccne1 (cyclin E1)
- cdh1 (cadherin 1, type 1, E-cadherin (epithelial))
- racgap1 (Rac GTPase activating protein 1)
- tsen54 (TSEN54 tRNA splicing endonuclease subunit)
- sall4 (spalt-like transcription factor 4)
- snu13b (SNU13 homolog, small nuclear ribonucleoprotein b (U4/U6.U5))
- dtl (denticleless E3 ubiquitin protein ligase adapter)
